Organism: Homo sapiens
Source: Harmonizome dataset Tabula Sapiens Gene-Cell Associations
Set type: cell type
Association: gene-cell type associations by differential expression of gene across cell types
Measurement: gene expression by RNA-seq

Genes (100):
KLRD1, KLRC4, KLRC1, SLFN12L, CD160, CD226, KLRC2, KLRK1, CD8A, GML, CD8B, YPEL1, SCML4, B3GALT2, APBA2, RUNX2, GPR22, GRAP2, PPIAL4G, HERC5, TMIGD2, CD2, TNFSF14, OR3A3, CCL5,
OR10AC1, PARP8, DAPK2, SLAMF6, KLRC4-KLRK1, BMP8A, THEMIS, GFI1, GPR55, PTPN22, XCL1, CXCR6, ADGRF3, CD96, PYHIN1, CD101, PTTG2, OTUD7A, CCDC136, ZCCHC18, JAKMIP1, ABCB1, ODF2L, IKZF1, SLC16A13,
PAGE5, JAKMIP2, GPM6A, GPR174, IKZF3, CLEC2D, ACTRT3, SESN1, IL7R, OXNAD1, CLIC5, MYBL1, TRAF3IP3, GAB3, SDR42E2, IPCEF1, OR4D9, CAMK4, ITPRIPL1, PLEKHF1, PRDM1, ZNF578, CD247, NUGGC, CCR5,
SLC25A53, DNAJB4, ACAP1, BTN3A2, RUNX3, TXK, CTSW, PIK3IP1, TRIM52, BCL11B, TBX21, GZMH, ZNF540, ANKRD34A, ANXA2R, CD3E, GPR52, LRRC63, RINL, HELB, GPR155, CASP8, GBP5, MPHOSPH9, CYTIP

Set: Prostate-t cell
t cell from prostate associated with CL_0000084 (Tabula Sapiens)
